ZNF587 (zinc finger protein 587)
Homo sapiens, ChIP-Atlas target genes

Method: ChIP-seq peaks within 1 kb of the transcription start site, averaged over public experiments; at most 1,000 genes are listed

Genes ranked by mean peak score (11):
- AGPAT2 (1-acylglycerol-3-phosphate O-acyltransferase 2)
- FNDC1 (fibronectin type III domain containing 1)
- DGKD (diacylglycerol kinase delta)
- PHOX2A (paired like homeobox 2A)
- NOXO1 (NADPH oxidase organizer 1)
- ELOVL2 (ELOVL fatty acid elongase 2)
- TEX19 (testis expressed 19)
- PPAN-P2RY11 (PPAN-P2RY11 readthrough)
- PPAN (peter pan homolog)
- GOLGA7 (golgin A7)
- WDR97 (WD repeat domain 97)
